hsa-miR-518e-5p
Homo sapiens, DIANA-TarBase v9

Targets supported by HITS-CLIP (3):
- ARPC5 (actin related protein 2/3 complex subunit 5)
- PSMB3 (proteasome 20S subunit beta 3)
- SLC22A7 (solute carrier family 22 member 7)
